transferase activity (GO:0016740)
Mus musculus, miEAA, GO Annotations indirect mature

microRNAs (9):
- mmu-miR-1b-5p
- mmu-miR-325-3p
- mmu-miR-329-3p
- mmu-miR-343
- mmu-miR-3473c
- mmu-miR-362-3p
- mmu-miR-466f-3p
- mmu-miR-466i-3p
- mmu-miR-503-5p
